Organism: Bos taurus
Source: Gene Ontology annotations
Aspect: biological process
Evidence codes: IEA electronic annotation

Genes annotated directly (2):
- SYCE1: involved in, IEA
- SYCE1L: involved in, IEA

Further genes annotated to more specific terms (14):
- BAG6 (BAG cochaperone 6)
- C3H1orf146 (chromosome 3 C1orf146 homolog)
- TEX11 (testis expressed 11)
- A0A3Q1LIK2
- SYCE3
- HORMAD2 (HORMA domain containing 2)
- SYCP1
- HORMAD1 (HORMA domain containing 1)
- TEX15 (testis expressed 15, meiosis and synapsis associated)
- C10H14orf39 (chromosome 10 C14orf39 homolog)
- SHOC1 (shortage in chiasmata 1)
- TEX12 (testis expressed 12)
- TRIP13 (thyroid hormone receptor interactor 13)
- MEIOC (meiosis specific with coiled-coil domain)

GO term: synaptonemal complex organization
A process that is carried out at the cellular level which results in the assembly, arrangement of constituent parts, or disassembly of a synaptonemal complex. A synaptonemal complex is a proteinaceous scaffold formed between homologous chromosomes during meiosis.
Identifier: GO:0070193
Synonyms: synaptonemal complex organisation
Parent terms: is a chromosome organization
Child terms with annotated genes: synaptonemal complex assembly (16)
